Organism: Homo sapiens
Source: miEAA, NPInter mature

microRNAs (133):
- hsa-miR-3199
- hsa-miR-548a-5p
- hsa-miR-548i
- hsa-miR-340-3p
- hsa-miR-1323
- hsa-miR-548w
- hsa-miR-1205
- hsa-miR-4305
- hsa-miR-142-3p
- hsa-miR-302d-3p
- hsa-miR-155-3p
- hsa-miR-655-3p
- hsa-miR-130a-3p
- hsa-miR-548h-5p
- hsa-miR-147a
- hsa-miR-21-3p
- hsa-miR-20a-3p
- hsa-miR-196a-3p
- hsa-miR-3163
- hsa-miR-29b-2-5p
- hsa-miR-3115
- hsa-miR-302b-3p
- hsa-miR-140-3p
- hsa-miR-489-3p
- hsa-miR-330-3p
- hsa-miR-888-3p
- hsa-miR-3117-3p
- hsa-miR-17-3p
- hsa-miR-34c-3p
- hsa-miR-320c
- hsa-miR-618
- hsa-miR-298
- hsa-miR-29b-1-5p
- hsa-miR-3122
- hsa-miR-548u
- hsa-miR-548c-3p
- hsa-miR-606
- hsa-miR-4325
- hsa-miR-548n
- hsa-miR-3120-3p
- hsa-miR-4302
- hsa-miR-30c-1-3p
- hsa-miR-192-3p
- hsa-miR-365a-3p
- hsa-miR-203a-3p
- hsa-miR-93-3p
- hsa-miR-548j-5p
- hsa-miR-4429
- hsa-miR-222-3p
- hsa-miR-127-3p
- hsa-miR-223-3p
- hsa-miR-320b
- hsa-miR-520h
- hsa-miR-584-5p
- hsa-miR-299-3p
- hsa-miR-561-3p
- hsa-miR-548k
- hsa-miR-508-3p
- hsa-miR-335-3p
- hsa-miR-33a-3p
- hsa-miR-139-3p
- hsa-miR-1278
- hsa-miR-195-3p
- hsa-miR-520d-3p
- hsa-miR-502-3p
- hsa-miR-380-3p
- hsa-miR-133a-3p
- hsa-miR-4280
- hsa-miR-625-3p
- hsa-miR-545-3p
- hsa-miR-520g-3p
- hsa-miR-4298
- hsa-miR-2116-3p
- hsa-miR-567
- hsa-miR-320a-3p
- hsa-miR-200b-3p
- hsa-miR-708-3p
- hsa-miR-548d-3p
- hsa-miR-3185
- hsa-miR-32-3p
- hsa-miR-328-3p
- hsa-miR-193b-3p
- hsa-miR-144-3p
- hsa-miR-26a-2-3p
- hsa-miR-200c-3p
- hsa-miR-133b
- hsa-miR-1297
- hsa-miR-581
- hsa-miR-522-3p
- hsa-miR-429
- hsa-miR-3148
- hsa-miR-28-3p
- hsa-miR-4307
- hsa-miR-629-3p
- hsa-miR-548o-3p
- hsa-miR-221-3p
- hsa-miR-374a-3p
- hsa-miR-548g-3p
- hsa-miR-890
- hsa-miR-1252-5p
- hsa-miR-128-3p
- hsa-miR-548l
- hsa-miR-27a-3p
- hsa-miR-1-3p
- hsa-miR-218-1-3p
- hsa-miR-34b-3p
- hsa-miR-211-5p
- hsa-miR-374c-5p
- hsa-miR-320d
- hsa-miR-224-3p
- hsa-miR-3190-5p
- hsa-miR-30b-3p
- hsa-miR-186-3p
- hsa-miR-524-3p
- hsa-miR-4291
- hsa-miR-548b-3p
- hsa-miR-513a-3p
- hsa-miR-892a
- hsa-miR-1184
- hsa-miR-219a-2-3p
- hsa-miR-27b-3p
- hsa-miR-616-3p
- hsa-miR-323a-3p
- hsa-miR-551b-3p
- hsa-miR-1302
- hsa-miR-101-3p
- hsa-miR-218-2-3p
- hsa-miR-582-3p
- hsa-miR-559
- hsa-miR-501-3p
- hsa-miR-539-5p
- hsa-miR-26b-3p
- hsa-miR-130b-3p

microRNA set: YWHAQ
